# adipokinetic hormone binding

Organism: Bos taurus
Source: Gene Ontology annotations
Aspect: molecular function
Evidence codes: IEA electronic annotation; ISS sequence or structural similarity

Binding to an adipokinetic hormone. Adipokinetic hormones (AKHs) are peptide hormones that are involved in the mobilization of sugar and lipids from the insect fat body during energy-requiring activities such as flight and locomotion. They also contribute to hemolymph sugar homeostasis.

Genes annotated directly (1):
- CMKLR1 (chemerin chemokine-like receptor 1): enables, ISS; IEA

Identifier: GO:0097004
Synonyms: AKH binding
Parent terms: is a peptide hormone binding
